Organism: Homo sapiens
Source: Enrichr library Rummagene kinases
Set type: gene sets mined from supplementary tables of open-access papers
Resource: https://rummagene.com/

Genes (212):
FGFR2, JAK3, KDM5A, DDR2, IDH2, CEP57, ERBB2, PDK1, AXL, ERCC3, EPAS1, POLE, CCN6, CDK6, RARA, BRCA2, SMARCB1, PRDM1, SDHA, MUTYH, CCNE1, BRAF, JUN, ERCC5, POLD1,
PMS1, CYP2D6, BCR, NPM1, YAP1, RRM1, GRM3, MCL1, RAF1, JARID2, IL7R, MSH2, CDK12, HGF, TEKT4, BRIP1, KRAS, PRKCI, BMPR1A, TSC2, POLH, NKX2-1, MEN1, TOP1, SBDS,
FAT1, PIK3CA, ERCC2, TERT, EXT2, CHD4, IGF1R, CUL3, PARP2, BRCA1, PDE11A, LHCGR, CDC73, STAT3, HRAS, ATRX, NF1, BCL2, TUBB3, ZNF217, NOTCH2, SDHD, CTNNB1, CYP2D7, NTRK1,
WRN, CUX1, GATA1, PTCH1, NFE2L2, GATA3, DAXX, PKD1, BAP1, TP53, SDC4, HDAC9, FANCM, PRSS3, SRC, CXCR4, RET, ALK, CDK4, ROS1, TTF1, EMSY, RPTOR, PTPN13, FGF19,
JAK2, PRSS2, BAK1, DLL3, MET, TMPRSS2, ATIC, SMAD4, ABCB1, HNF1A, IKBKE, SMAD2, TNFAIP3, GNAS, PAX5, SOX14, CDA, ARID2, CBLB, RECQL4, CDH1, RICTOR, ARID1A, TOP2A, PALB2,
PLK1, MAP2K4, KMT2B, AMER1, MLLT3, AXIN2, BTK, AKT1, ERBB3, GATA6, KEAP1, ATR, NSD1, ERCC4, TGFBR2, STMN1, BLM, PRF1, FGFR3, BTG2, CREBBP, MDM2, FLT4, ATM, FGFR1,
NOTCH1, PTEN, SDHC, PRKN, MYD88, TP63, GATA2, DUSP2, BRD4, EGFR, MLH3, PGR, RB1, MTOR, SUFU, PIK3R2, PRSS3P2, ARAF, JAK1, SETD2, PPP2R1A, CSF1R, SGK1, APC, MTHFR,
MAP2K2, ARID1B, RUNX1, SMO, KMT2A, PARP1, PKHD1, CDKN2A, CBL, MYCN, MGMT, BUB1B, RUNX1T1, MLH1, RNF43, PRSS1, MED12, EPHA3, AKT2, KIT, GNAQ, VEGFA, FLCN, FGFR4, LZTR1,
CTCF, BAX, SMARCA4, CHEK2, MSH6, PALLD, NCOR1, EXT1, CDKN1A, FANCA, LRP1B, TSC1

Gene list: PMC8236808-Table 2.xlsx-EGFR-Mutant ADC-Gene EGFR
Study: PMC8236808
